Organism: Homo sapiens
Source: miEAA, miRPathDB GO Biological process mature

microRNAs (5):
hsa-miR-155-5p, hsa-miR-215-5p, hsa-let-7c-5p, hsa-miR-126-3p, hsa-miR-148a-3p

microRNA set: negative regulation of histone methylation
